microRNA set: snRNA metabolic process (GO:0016073)
Species: Mus musculus
Database: miEAA, GO Annotations indirect mature

microRNAs (1):
mmu-miR-15a-5p
